GO term: positive regulation of wound healing, spreading of epidermal cells
Species: Bos taurus
Database: Gene Ontology annotations
Description: Any process that activates or increases the frequency, rate or extent of wound healing, spreading of epidermal cells.
Identifier: GO:1903691
Synonyms: up regulation of wound healing, spreading of epidermal cells; up-regulation of wound healing, spreading of epidermal cells; upregulation of wound healing, spreading of epidermal cells
Parent terms: is a positive regulation of cell migration; is a positive regulation of wound healing; is a regulation of wound healing, spreading of epidermal cells
Regulates: positively regulates wound healing, spreading of epidermal cells
Aspect: biological process
Evidence codes: IEA electronic annotation

Genes annotated directly (3):
- FERMT1 (FERM domain containing kindlin 1): involved in, IEA
- RREB1 (ras responsive element binding protein 1): involved in, IEA
- MTOR (mechanistic target of rapamycin kinase): involved in, IEA
